# macroglobulinemia

Organism: Homo sapiens
Source: Harmonizome dataset DISEASES Text-mining Gene-Disease Association Evidence Scores
Set type: disease
Association: gene-disease associations from automated text-mining of biomedical literature
Measurement: association by text-mining

Genes (138):
CD79A MYD88 MAG CD5 CD19 CD22 CD38 B2M IGLV7-43 PAX5 CD27 IGHV3-74 PLEKHG1 IGHV3-64 BTK IGHV3-13 CD52 ALB PAX2 CD79B TNFSF13B IGHV3-9 SLC28A1 IGHV3-7 UNK
ATG13 HLA-G CD70 PPEF1 ITGAE MTOR IGHV1-2 MKLN1 HAS1 FGFBP2 CXCR4 IGH RPTOR IRAK1 IGHV4-39 SLC35B2 BCLAF1 HRAS SIGLEC10 NEUROD1 PIGM HIVEP2 AKT1 BIRC3 CAMLG
F8 MALT1 PRDM1 IL6 CDA SLC3A2 IGHV5-51 CD40LG MARCKS CD40 UNG CTRL CD59 SAA1 TECR ARID1A CXCL9 CXXC5 SAA4 WDHD1 HDAC4 CDR1 ADA TRAF3 UNC93B1
LYZ VWF BCL10 PIDD1 HDAC9 F3 TF MUC1 AJAP1 CD55 IGHA1 TNFAIP3 CD24 BACH2 AICDA TOP2B DCK BLNK TP53 PI3 BCR ARID1B DGUOK IRF4 DFFB
CXCL12 HDAC5 HAS3 NCAM1 IGHV4-34 SH2D1A TG ARHGAP1 STYK1 PIGA AGO2 BST2 KMT2B AVP XBP1 PRDM2 CD9 CEACAM5 PNP TOB1 PSG9 TTR NRCAM CD4 IRAK4
MAGEC1 FGF3 ACP3 FMOD GADD45B HSP90AA1 EPO CYP4V2 SIRT5 EPHB2 B3GAT1 SERPING1 ADAMTS2
